cGMP binding
Gallus gallus, Gene Ontology annotations

Binding to cGMP, the nucleotide cyclic GMP (guanosine 3',5'-cyclophosphate).

Identifier: GO:0030553
Synonyms: 3',5' cGMP binding; 3',5'-cGMP binding; cyclic GMP binding
Parent terms: is a cyclic nucleotide binding; is a guanyl ribonucleotide binding; is a anion binding
Aspect: molecular function
Evidence codes: IBA biological aspect of ancestor; IEA electronic annotation

Genes annotated directly (4):
- A0A8V0Y8D1: enables, IBA; IEA
- CNGA1 (cyclic nucleotide gated channel subunit alpha 1): enables, IBA; IEA
- PDE6G (phosphodiesterase 6G): enables, IEA
- PDE6H (phosphodiesterase 6H): enables, IEA

Genes annotated directly: enables, IBA (4):
- A0A8V0ZJZ3
- CNGA2 (cyclic nucleotide gated channel subunit alpha 2)
- CNGA3 (cyclic nucleotide gated channel alpha 3)
- CNGA4 (cyclic nucleotide gated channel alpha 4)
